Relations of Homo sapiens ERVK-6 in curated interaction databases, through Pathway Commons

ERVK-6 interacts with ARL6IP5 (IntAct/BioGRID) [PMID 30021884]; ZBTB16 (BioGRID) [PMID 10980608]; ZBTB32 (BioGRID) [PMID 20147518].